Organism: Schizosaccharomyces pombe
Source: PomBase single-locus phenotype annotations

Genes whose perturbation gives this phenotype (1):
- fft3 (protein Fft3): fft3delta (deletion, Chromatin immunoprecipitation experiment) PMID:21437270

Phenotype: normal nucleosome occupancy at tRNA genes
A cellular process phenotype observed in the vegetative growth phase of the life cycle in which nucleosome occupancy is normal (i.e. indistinguishable from wild type) at tRNA genes. Nucleosome occupancy measures the tendency for DNA in a given region to be packaged into nucleosomes.
Identifier: FYPO:0005920
Synonyms: normal nucleosome occupancy at tRNA genes during vegetative growth; normal nucleosome occupancy in tRNA genes
Parent terms: is a normal nucleosome positioning
